Organism: Homo sapiens
Source: Harmonizome dataset GeneRIF Biological Term Annotations
Set type: biological term
Association: gene-biological term associations from literature-supported statements describing functions of genes
Measurement: association by literature curation

Genes (87):
ABCC6, ABCC8, ACADVL, AMH, ARX, BDNF, BSCL2, CACNA1A, CACNB4, CALM1, CALM2, CCL17, CD19, CD59, CDK5, CDKL5, COMT, COX18, CPT1A, CPT2, CYP17A1, DOK7, DOLK, EFHC1, ENPP1,
FAAH, FAH, FBN1, GABRG2, GAD1, GAD2, GC, GCK, HADH, HAMP, HNF4A, IFNG, IL10, IL18, ITGA4, ITGB4, ITGB7, KCNJ11, KCNQ3, KCNT1, LEP, LMNA, MAOA, MBL2, MECP2,
MGLL, MMUT, MYT1, NAA10, NAPEPLD, NKX2-1, NR3C1, OXTR, PLCB1, PON2, PRRT2, RAC2, RRM2B, RS1, SARS1, SCN1A, SCN1B, SCN2A, SCN4A, SCN8A, SCN9A, SIRT1, SKIC3, SLC16A2, SLC25A22,
SPAST, SRCAP, SRD5A1, STAR, STING1, TBC1D24, TGFBR1, TGFBR2, TNFRSF11B, TRBV3-1, TSHR, TTF1

Set: infancy
